# Fisetin TTD 00008038

Organism: Homo sapiens
Source: Enrichr library DSigDB
Set type: genes related to a drug: targets, kinase assay hits, perturbation signatures and literature links
Resource: http://tanlab.ucdenver.edu/DSigDB/DSigDBv1.0/

Genes (21):
MAP3K5, STK16, CYP2C9, CDK6, ALOX15, HSD17B10, CYP1A2, PIM2, RECQL, MAPT, APEX1, FASN, KDM4E, MAPK1, POLK, TOP2A, CYP3A4, TDP1, ALOX12, CSNK1G2, TOP1
